Compound: PD180443
Species: Homo sapiens
Database: Probes & Drugs

Targets (6):
- CA1 (carbonic anhydrase 1): biochemical pActivity 5.46
- CA12 (carbonic anhydrase 12): biochemical pActivity 8.05
- CA14 (carbonic anhydrase 14): biochemical pActivity 7.21
- CA2 (carbonic anhydrase 2): biochemical pActivity 8.0
- CA7 (carbonic anhydrase 7): biochemical pActivity 8.41
- CA9 (carbonic anhydrase 9): biochemical pActivity 5.7
